Set: U2 snRNP (GO:0005686)
Species: Drosophila melanogaster
Database: FlyEnrichr library GO Cellular Component 2018
Set type: genes annotated to a Gene Ontology cellular component

Genes (22):
- barc (barricade)
- CG10466 (uncharacterized protein)
- CG4291 (uncharacterized protein)
- CG7810 (uncharacterized protein)
- noi (noisette)
- Phf5a (PHD finger protein 5a)
- Sf3a1 (Splicing factor 3a subunit 1)
- Sf3a2 (Splicing factor 3a subunit 2)
- Sf3b1 (Splicing factor 3b subunit 1)
- Sf3b2 (Splicing factor 3b subunit 2)
- Sf3b3 (Splicing factor 3b subunit 3)
- Sf3b5 (Splicing factor 3b subunit 5)
- Sf3b6 (Splicing factor 3b subunit 6)
- SmB (Small ribonucleoprotein particle protein SmB)
- SmD1 (Small ribonucleoprotein particle protein SmD1)
- SmD2 (Small ribonucleoprotein particle protein SmD2)
- SmD3 (Small ribonucleoprotein particle protein SmD3)
- SmE (Small ribonucleoprotein particle protein SmE)
- snf (sans fille)
- SNRPG (Small nuclear ribonucleoprotein G)
- Spx (Spliceosomal protein on the X)
- U2A (U2A)
